# cellular response to hydrostatic pressure

Organism: Homo sapiens
Source: Harmonizome dataset GO Biological Process Annotations 2015
Set type: biological process

Any process that results in a change in state or activity of a cell (in terms of movement, secretion, enzyme production, gene expression, etc.) as a result of a hydrostatic pressure stimulus. Hydrostatic pressure is the force acting on an object in a system where the fluid is at rest (as opposed to moving). The weight of the fluid above the object creates pressure on it. (Gene Ontology, GO_0071464)

Genes (3):
SNCG PKD2 WNT10B

Link: http://amigo.geneontology.org/amigo/term/GO:0071464
